IL-1 receptor-associated kinase 1 (IRAK1)
Therapeutic Target Database, patented-recorded target

Gene: IRAK1
Synonyms: Interleukin-1 receptor-associated kinase 1; IRAK-1; IRAK
Class: Kinase
EC number: EC 2.7.11.1
Function: Involved in Toll-like receptor (TLR) and IL-1R signaling pathways. Is rapidly recruited by MYD88 to the receptor-signaling complex upon TLR activation. Association with MYD88 leads to IRAK1 phosphorylation by IRAK4 and subsequent autophosphorylation and kinase activation. Phosphorylates E3 ubiquitin ligases Pellino proteins (PELI1, PELI2 and PELI3) to promote pellino-mediated polyubiquitination of IRAK1. Then, the ubiquitin-binding domain of IKBKG/NEMO binds to polyubiquitinated IRAK1 bringing together the IRAK1-MAP3K7/TAK1-TRAF6 complex and the NEMO-IKKA-IKKB complex. In turn, MAP3K7/TAK1 activates IKKs (CHUK/IKKA and IKBKB/IKKB) leading to NF-kappa-B nuclear translocation and activation. Alternatively, phosphorylates TIRAP to promote its ubiquitination and subsequent degradation. Phosphorylates the interferon regulatory factor 7 (IRF7) to induce its activation and translocation to the nucleus, resulting in transcriptional activation of type I IFN genes, which drive the cell in an antiviral state. When sumoylated, translocates to the nucleus and phosphorylates STAT3. Serine/threonine-protein kinase that plays a critical role in initiating innate immune response against foreign pathogens.

Drugs by highest clinical status
Patented: Pyrazolopyrimidine and thienopyrimidine amide derivative 1 (inhibitor); Pyrazolopyrimidine and thienopyrimidine amide derivative 2 (inhibitor); Indazoletriazolephenyl derivative 1 (inhibitor); Indazoletriazolephenyl derivative 2 (inhibitor)
Investigative: WO2012007375C1 (inhibitor); IRAK-1/4 inhibitor (inhibitor); WO2012007375C7  (inhibitor)
